Gene set: tacc1
Organism: Homo sapiens
Source: Harmonizome dataset GeneRIF Biological Term Annotations
Set type: biological term
Association: gene-biological term associations from literature-supported statements describing functions of genes
Measurement: association by literature curation
transforming, acidic coiled-coil containing protein 1. This locus may represent a breast cancer candidate gene. It is located close to FGFR1 on a region of chromosome 8 that is amplified in some breast cancers. Three transcript variants encoding different isoforms have been found for this gene. [provided by RefSeq, Apr 2009] (NCBI Entrez Gene Database, 6867)

Genes (12):
FGFR3 YEATS4 CCN3 AURKB TACC3 FGFR1 TFF3 PTTG1 TACC1 ERBB2 CKAP5 AURKC
